Tinea Capitis
Homo sapiens, DisGeNET, all sources

UMLS: C0040250
Class: Disease or Syndrome

Score below 0.1, mostly text-mined (13):
CAMP F9 RPSA LGALS4 LRP1 MT-ND1 TAS2R38 PTCH1 PTPRA RET CCDC6 MVP LOC110806263
